# CRD-mediated mRNA stabilization

Organism: Drosophila melanogaster
Source: Gene Ontology annotations
Aspect: biological process
Evidence codes: IBA biological aspect of ancestor

An mRNA stabilization process in which one or more RNA-binding proteins associate with a sequence in the open reading frame called the coding region instability determinant (CRD).

Genes annotated directly (2):
- Imp (IGF-II mRNA-binding protein): involved in, IBA
- Unr (Upstream of N-ras): involved in, IBA

Identifier: GO:0070934
Synonyms: coding region determinant-mediated mRNA stabilization
Parent terms: is a mRNA stabilization
